muscle cell of abdominal 2 lateral oblique muscle 1
Drosophila melanogaster, FlyBase phenotype annotations (phenotypic class, or the anatomical structure affected)

Any muscle cell (FBbt:00005074) that is part of some abdominal 2 lateral oblique muscle 1 (FBbt:00058518).

Identifier: FBbt:00000700
Synonyms: A2 LO1 cell
Parent terms: is a muscle cell of A1-7 lateral oblique muscle 1; is a abdominal 2 oblique muscle cell; part of abdominal 2 lateral oblique muscle 1

Genes whose perturbation gives this phenotype (2):
- ab (abrupt): ab<clu2> PMID:7498790; ab<G5> PMID:7498790; ab<clu3> PMID:7498790; 2 more
- Tig (Tiggrin): Tig<x> PMID:9521906
